increased protein localization to spindle during meiosis I
Schizosaccharomyces pombe, PomBase single-locus phenotype annotations

A cell phenotype in which the localization of a protein to the spindle is increased during the first meiotic nuclear division.

Identifier: FYPO:0005596
Synonyms: increased protein localisation to spindle during meiosis I; increased protein localization to meiosis I spindle; increased protein localization to meiotic spindle during meiosis I; increased protein localization to spindle during first meiotic nuclear division
Parent terms: is a abnormal protein localization to meiotic spindle

Genes whose perturbation gives this phenotype (1):
- atg7 (activating enzyme Atg7p): atg7delta (deletion, microscopy) PMID:26696398
